Organism: Homo sapiens
Source: miEAA, miRWalk GO mature

microRNAs (5):
hsa-miR-183-5p hsa-miR-125b-5p hsa-miR-26b-5p hsa-miR-335-5p hsa-miR-26a-5p

microRNA set: GO0060712 spongiotrophoblast layer development
